Organism: Homo sapiens
Source: GenCC gene-disease validity submissions

Genes (1):
- APOE (apolipoprotein E): moderate (autosomal dominant, Ambry Genetics); strong (autosomal dominant, Genomics England PanelApp); strong (autosomal dominant, Labcorp Genetics (formerly Invitae)) PMID:10432380 PMID:10529625; supportive (autosomal dominant, Orphanet) PMID:21464714

Disease: lipoprotein glomerulopathy
Identifier: MONDO:0012725
